Gene set: TG(16:0/20:2n6/16:0)
Species: Homo sapiens
Database: Harmonizome dataset HMDB Metabolites of Enzymes
Link: http://www.hmdb.ca/metabolites/HMDB44305
Set type: metabolite
Association: protein-metabolite associations by manual literature curation
Measurement: association by literature curation

Genes (34):
- APOA5 (apolipoprotein A5)
- CPT1A (carnitine palmitoyltransferase 1A)
- LPL (lipoprotein lipase)
- PLB1 (phospholipase B1)
- CPT2 (carnitine palmitoyltransferase 2)
- APOB (apolipoprotein B)
- MTTP (microsomal triglyceride transfer protein)
- APOC3 (apolipoprotein C3)
- MGLL (monoglyceride lipase)
- APOA4 (apolipoprotein A4)
- DGAT1 (diacylglycerol O-acyltransferase 1)
- LIPE (lipase E, hormone sensitive type)
- DGAT2 (diacylglycerol O-acyltransferase 2)
- CD36 (CD36 molecule (CD36 blood group))
- APOE (apolipoprotein E)
- PNLIP (pancreatic lipase)
- LIPF (lipase F, gastric type)
- PNPLA3 (patatin like domain 3, 1-acylglycerol-3-phosphate O-acyltransferase)
- PNLIPRP2 (pancreatic lipase related protein 2 (gene/pseudogene))
- APOA1 (apolipoprotein A1)
- MOGAT2 (monoacylglycerol O-acyltransferase 2)
- MOGAT1 (monoacylglycerol O-acyltransferase 1)
- PNLIPRP1 (pancreatic lipase related protein 1)
- CEL (carboxyl ester lipase)
- CETP (cholesteryl ester transfer protein)
- P4HB (prolyl 4-hydroxylase subunit beta)
- LIPG (lipase G, endothelial type)
- PNPLA4 (patatin like domain 4, phospholipase and triacylglycerol lipase)
- SLC27A1 (solute carrier family 27 member 1)
- CPT1B (carnitine palmitoyltransferase 1B)
- LIPA (lipase A, lysosomal acid type)
- MOGAT3 (monoacylglycerol O-acyltransferase 3)
- LIPC (lipase C, hepatic type)
- CES1 (carboxylesterase 1)
